regulation of copper ion transmembrane transport
Macaca mulatta, Gene Ontology annotations

Any process that modulates the frequency, rate or extent of copper ion transmembrane transport.

Identifier: GO:1902311
Synonyms: regulation of copper cation transmembrane transport; regulation of copper ion membrane transport
Parent terms: is a regulation of metal ion transport; is a regulation of monoatomic cation transmembrane transport
Regulates: regulates copper ion transmembrane transport
Aspect: biological process
Evidence codes: IBA biological aspect of ancestor

Genes annotated directly (1):
- SLC31A2 (solute carrier family 31 member 2): involved in, IBA
